Transcription factor: AHR (aryl hydrocarbon receptor) (part 4 of 4)
Species: Homo sapiens
Database: TFLink, small- and large-scale evidence

Targets, continued:
EIF3H, TMEM171, PFDN2, GPR101, SLCO1A2, COMMD10, TAS2R16, MRGPRX2, MTMR11, CENPH, PKD2L2, OXLD1, SEPTIN9, PKD2, VBP1, FMNL2, ZSCAN5A, A2M, ZDHHC1, DCLRE1A, ITGAV, CAMK1D, OIP5, AK6, CASZ1,
NCAPH2, MYLK3, UTRN, LIPI, ATRAID, NRBF2, MAP3K10, GINM1, OR4K14, L2HGDH, MECP2, PCED1B, CDC42SE2, SYNGAP1, BEND2, IRGM, CDIP1, SLC12A1, NANOS1, RRP1, LPGAT1, CDC42BPB, UBE2W, POLH, KCNK6,
CCNH, NEUROD4, SRP72, PNPT1, TMEM37, DUS4L, FHIT, ABCA1, LIMK2, DPAGT1, PDE4DIP, DERL1, TMEM101, PHYKPL, SARS2, FAM120A, NKIRAS2, C1orf167, MICB, HAUS1, ANAPC2, APBB3, MTSS2, ELOVL1, HLA-B,
MAP4K3, C1orf87, MAGEA12, MTX1, SMTNL2, PLAAT3, MARK4, SSBP3, UCP2, TLN1, PCGF3, B4GALT3, CASP2, IL23A, TOP1, NOP10, KRTAP10-1, ZC3H15, WWOX, GSTP1, ZNF141, RFTN1, RBM41, RPL13, ELOVL7,
ZNF37A, TAF8, SPESP1, RMP64, CLDN1, GIPR, YEATS4, SCD, LRRC47, ARL6IP1, AKAP19, PRKCZ, PJA1, BABAM2, TMSB15A, IL24, MKRN1, AFG2B, CHEK2, PGR, NDOR1, GGH, NIPAL1, MTDH, ZNF26,
MAP3K9, RAB29, MED31, ZNF518A, PNPO, SCML2, DDIT3, LIN7C, SPTSSA, NOD2, GFOD1, CIB1, STAT3, KL, YBX2, SLC30A6, TAF1C, TPRG1, UBR2, GUCY1A1, RFNG, S100A9, C4BPA, RNASEL, CAPN1,
TMEM97, RSAD1, PLOD3, ZNF862, ZKSCAN2, BSX, CARMIL3, SAR1A, HIGD1A, MAST1, ADRA2A, KLHL7, RPS5, SMAD2, NIPSNAP1, KYAT3, WDR72, FASTKD5, RSKR, FZD8, BRF2, HAUS6, BCL7B, PLEKHD1, SAG,
CTR9, SDR42E2, FAM194C, KPNB1, NONO, RGS12, OLFML2A, NUP54, OGT, ZNF83, SEC61B, NEK10, KDM4D, CHMP7, UGCG, TOM1L2, CRBN, MORN5, ZC3H4, ATG5, ARHGAP10, UPP2, NAT14, URI1, PER1,
SNTB2, NTNG2, PELP1, RNF180, LAMTOR3, ACTMAP, ADIPOR1, PHACTR2, AURKAIP1, EPB41, AP1AR, ANKRD44, CSMD1, STK36, SRA1, OR6B2, WFDC3, POLA1, GPC2, CYP4F22, ZNF638, GSKIP, TRAF1, CPPED1, LMO2,
PCK1, SYPL1, PIM2, SLC2A11, WSB1, CCDC63, MT-ND4L, GEMIN2, TRIM2, RDH16, GGPS1, USP38, TAF1A, HELT, C3orf52, WDFY1, CCNP, SFPQ, PBX4, STOX2, MNT, TCFL5, RAB3GAP2, ZNF436, ARMC8,
HOOK2, AAK1, MON1A, CCDC110, PPP2R2D, TOMM20L, NUP188, ARVCF, DNAH17, BRINP1, FAM91A1, PHF2, MRPL41, DKFZp434P228, SEPTIN10, H2BC13, PIP4P1, ARID5B, WDR77, LMTK2, FOXC2, SDF2L1, CNOT8, UBE2D4, TNRC18,
PM20D1, MAP3K12, RAD51, SLC36A4, NEUROD6, NPRL2, OTUB1, VDAC1, TMEM121, LMCD1, FHIP1B, SEC61G, CCDC134, C4orf36, CHST13, LTAP1, KDM5B, BRK1, SYNJ2, TET2, PCGF1, HERPUD2, MTCH1, NCBP3, TBX4,
TXLNG, OGFOD2, HNRNPL, SELENOI, MOB3A, OTUD6B, ZNF593, MAGI3, ZNF701, SFSWAP, TBC1D21, LSM5, CIC, ATAD3B, GNAI1, FBXL8, MBIP, SEMA3B, RNGTT, COPS2, ZNF780A, FAM117A, NUDT13, ABHD2, CPNE7,
LRRC8D, LPIN1, PIWIL2, INSC, PRRC2B, FAM3C, HNRNPR, GRAMD1B, CSDE1, LCN8, CD8A, INVS, DDIAS, PEAK1, TRPC4, USP37, NLRP3, TMEFF2, TOP3B, KDF1, DCAF16, ZNF221, CLDN12, IBTK, TNIP2,
RARRES1, ZNF44, ITGAL, CTSZ, DTHD1, SSR4, VANGL1, KMT2A, NOPCHAP1, GNL2, CEBPE, ZNF219, POMT1, SRI, NUP37, FAABTP, RTTN, ERF, NAAA, CCDC9B, TXNL4A, MOAP1, TMEM120B, ZNF320, LAMTOR2,
MANEA, NOP53, SPTBN5, VDR, LMTK3, IGDCC4, NUP160, ZNF443, RMDN1, BTN3A2, MRPS21, CLIC5, PCBP4, C16orf46, NTHL1, MUC16, DDAH2, COL6A2, MAP4K2, FMO5, MADCAM1, OTUD4, CARM1, SSBP2, TCF19,
ARHGAP1, FASTKD3, EXOC5, POLQ, NSRP1, JPT2, IFI44L, IL1R1, RNF34, DCAF10, BNC1, TOX2, CERS6, RPL4, KDM5D, TAF6L, AGMAT, C17orf107, RASSF8, POFUT4, PRDX6, TMPRSS12, CYRIB, HMGB2, CFLAR,
PARP10, TFPI, CAMSAP2, CKAP2, DPP4, PSMA2, MOG, CA5A, SLC27A5, ZWINT, ZNF432, GPI, N4BP1, TMX4, SAP30, WDR74, DRAP1, GATA6, FAM168A, ZNF665, SASS6, INTS5, TGIF1, SPATA7, DDRGK1,
CYLD, TGFBR2, SPRYD7, FSD1, RNF214, XPR1, S100A11, SLC39A9, LNX2, HERC6, DCP1B, NAPB, ZNF554, FNDC3B, MED22, RSPH1, CYP26A1, DNAJA3, TREX2, ALOX12B, CABYR, SLC41A2, CLTB, PRND, VAV1,
RBL1, EFNB2, TBCD, MTREX, C10orf120, PHC2, SDAD1, NDC80, TUBE1, COPRS, HTD2, TRAK1, ZNF2, ZNF569, PADI2, FGF13, HOXC8, LMLN, CD81, BLTP1, DISC1, MSANTD4, SIGMAR1, CHAF1B, NBPF9,
CMTM6, PSMD12, UNC13D, GATAD1, TIMM23, ATP5ME, PIBF1, STK17A, RABGAP1, BSCL2, SAT1, COBL, XRN1, MRPL24, MRPL36, FSD1L, RABGGTA, FNTA, IP6K1, MARS1, ECHDC3, STX7, ROPN1B, VTI1B, PRMT2,
SLC11A2, FAR1, TMEM151B, FAM120C, PNKD, LVRN, PDP1, CALB1, MRPS28, PISD, ARHGEF28, AMPH, RBL2, TRHR, CDK2AP2, TBX21, CDKL1, CRELD2, DCLRE1C, FKBPL, CCNJL, TRIM33, PIK3C2A, CDK5RAP3, MRPS11,
TMEM9, QRICH2, RASSF4, TXNRD3, SMG8, MVK, KIF2A, TPRG1L, SHROOM3, DDX19A, LCP2, C1orf105, USP51, SLC25A46, PITPNM2, LTV1, TWF1, PCDHA13, ZNRF3, SELE, C19orf44, VHL, RRP1B, CDC26, YWHAE,
MRPL15, UPRT, PLCL2, XYLT2, RAMP1, GNB1L, CPTP, CUL9, ATP6V1G2, TMEM185B, KRT6A, SHMT1, PIWIL1, ZNF609, HSPA5, SMARCA1, TACR2, ZNF580, SLC4A10, OTOG, TAAR8, PCNA, CT62, APPL1, STK32C,
PKDCC, CEACAM21, RAB1A, REEP2, FRMD1, PPM1K, GATD3B, MSH2, ZW10, EAF2, TSSC4, KBTBD11, ZNF91, LRRC58, UBAP1, S100A1, CACYBP, TRPM4, ZC3H7A, DUSP2, DZANK1, ANKRD11, LOXL1, TNNT1, MAP4K5,
SHBG, CHMP3, ST3GAL2, SACK1G, PLD6, FOXK2, SRRD, HIF1A, MOGS, RANBP3L, PML, GEM, SLC35E4, CD34, WDR19, TH, PPP1R26, NBAS, FAM227B, NRBP2, RALGAPA1, PROCA1, IFIH1, MEF2C, SLC25A10,
CHRNE, ZNF654, LIX1L, EPHX1, WDR43, EDARADD, TUBGCP2, SCAND1, PKHD1L1, KLC2, BMPR1B, ADGRL4, ZNF189, B4GALNT2, KRT77, PLA2G12A, LDOC1, CADPS2, MAT2A, NEK11, TSC22D2, CBX6, CPS1, SIKE1, COA8,
HECW1, MCUR1, AASDH, PHKG1, GPR37L1, IP6K2, UBE2G2, HOXC4, TCF3, SLC4A8, ADNP2, UBE2V1, E2F1, SMIM13, KIF21B, YIF1A, PCGF5, PEPD, MRPL33, PDXDC1, RPS6KA1, PALM2AKAP2, TYRO3, USP3, PLK2,
CENPS, MVB12A, PTP4A2, SMAP1, SUPT16H, ZNF764, RAD18, TATDN3, ARRDC3, C11orf52, HOXB1, SKP1, SLAIN2, RDH14, SYT11, BCAP31, FMO1, DMAP1, PGK1, SLC29A1, POLR1A, TRAV6, ROR2, LINC02914, GALE,
PRSS22, COQ4, SLC35F2, DPF3, TIPE1, RBM48, YRDC, GATM, C1orf21, TBC1D13, PBXIP1, SLC39A14, CDH5, RBMX2, FOXP4, CSK, NPDC1, DYRK3, LEPR, MINPP1, DNTTIP2, RGL2, C1orf56, PIERCE1, CSGALNACT2,
POLR2B, PSMD8, UEVLD, ITGAE, AJUBA, SYNPO2, P2RY6, ZC3H13, NR4A1, CITED4, ABI2, RIMKLA, GON4L, ROGDI, APC, TPM1, NPC1L1, DLX4, SIPA1L1, FMN1, CCNA2, CPSF7, CPSF3, TMEM175, CYP4F12,
GLDN, RPS10-NUDT3, GNG5, PRKD3, SEC16B, IGLV4-3, TFCP2, H2AC4, MPST, LIMD2, TEX10, NPTN, EMC7, KIRREL2, HOXA1, SPAG16, NLGN2, MRPL11, ZNF169, H2BC4, SERPINE2, ATP6V1F, SCAMP2, MBOAT1, SPOUT1,
ULBP1, KIF3A, TARS1, SLC27A3, STX1B, LCMT2, PET100, ANKRD33B, C11orf68, FLYWCH2, MRAP2, KCNK15, ASB1, RALA, TXNL4B, COPB1, ZNF558, EYA2, KIFC3, GRIFIN, CMTR2, SPDYA, FAM193B, MUC20, HOMER2,
CCDC7, UNC119, RPL8, PDLIM7, RAB10, CCDC107, PIK3R2, MVP, TBCCD1, CIB4, CEP72, ZNF540, HCFC2, MAP3K13, HMOX1, RUNX1T1, FIS1, ALKBH8, KYAT1, HSPB1, PTPRE, PRORP, CNPY2, DCAF7, ZEB1,
PIK3CA, MDGA1, PROM2, NINJ1, PGGT1B, FANCD2, KAZN, SMARCC2, EDRF1, SNPH, DDB2, ALG13, CCDC148, TTC29, CIAO2A, ECH1, RASSF7, TAPBP, GNB4, CLINT1, KLHL12, PHPT1, C12orf42, YTHDF3, CYP3A4,
TINCR, ACAA1, PAAT, GJA3, BMX, RPS2, SYNCRIP, RUBCNL, CHMP5, TRMO, METTL25, SERPINB1, TUT1, WBP2, CCN5, CNTN4, TRAPPC2B, TRIM52, TMEM123, WDR89, NGRN, SERGEF, GLI4, RRP8, ALG11,
COX8A, SH3TC2, ZC3H12A, FBXO32, BCL2L12, CCDC69, TUBA1A, MAP3K6, PAQR4, C1orf53, DKKL1, RPS19, NEK9, IRAG2, ISYNA1, CFAP119, THAP5, PAK2, UBE2D3, GHITM, MARF1, PPP6R1, HAT1, ZNF445, EPHB4,
POLR2I, JADE2, TRAP1, BCL9, CBLN2, DMTN, FOXO6, FOSL1, APOBEC3B, PLEKHH1, TMPRSS2, DISP3, DDX52, VPS41, SIRT6, PRPS1, TRAPPC6B, FBXO43, ABCA7, CDH1, CDRT4, DPF1, SOCS7, NEUROG2, CD276,
AKAP10, CIPC, KIF13A, DNA2, PANK2, DUSP11, SKIL, PTPMT1, MRI1, GOLM2, FANCB, CUL2, FOXN1, PDHA1, KHDRBS2, SPOP, UBL4A, PAOX, PPIB, RALY, HDGFL2, SLC36A2, PTPN1, INMT-MINDY4, SLC12A5,
ANKRD24, MT-ND3, EAPP, TCIRG1, DPYSL3, UTS2, PANK3, YOD1, DSEL, CLPTM1, RWDD1, CFHR5, C3, ACSS2, TMEM260, PFDN1, ZNF775, NT5DC1, PMM2, POLR2J, WNT11, PRPF38B, IGFBP5, RAF1, TRAJ45,
FAM13A, CDK9, ARHGAP39, PTRHD1, FADS2, GLRX5, TENT5A, CES2, DGCR6L, EDDM13, FBXO15, RAET1G, SLC20A2, COX7A2, ARMH1, ATE1, SPATS2L, CCDC141, C1orf210, GLCCI1, CABP5, EXOC2, TSPAN10, ATP11C, KNOP1,
CRIM1, NUBP2, ISG20, CNOT6L, SLC2A12, DOK1, MS4A5, AARS2, TPRN, TPP2, TM2D1, IGF2BP1, IRX4, SLC39A13, D2HGDH, BCL9L, CYB5B, SNRPG, ZNF708, SLC43A2, GNG7, NACC1, HDAC10, TEX56P, IVNS1ABP,
CUL5, HLA-A, KRT20, BTBD6, DOK5, RELB, ITLN2, NGLY1, DNAH7, RAB3GAP1, NCAM2, TSC22D4, ANO8, TSPAN2, NAA16, ABHD18, SMAP2, TFE3, PDP2, KATNAL2, SRSF2, TSPYL1, CC2D2A, HNRNPA3, RNASEK-C17orf49,
TMEM45A, DNASE1L1, RPL9, ARHGEF2, AMIGO1, SLC52A3, FCHO1, ELL2, MAPK10, CNEP1R1, DHRS7B, USHBP1, LZTS2, RPRD1B, MYL11, PPARGC1A, EMID1, DBR1, SPAST, CALCR, PPP2R2A, TBC1D20, SLC45A1, VAV2, SRXN1,
FAM199X, BCL2L1, RBPJ, DEFB124, CKAP2L, DDA1, ATXN7L3, LYPLAL1, YPEL2, UBTD1, MMGT1, CSNK1E, FKBP2, DRC12, PRKAG2, ALG10B, PBX3, AVPR2, C5orf67, KCTD3, SORD, ADGRG1, ADPGK, LSS, CHURC1,
ADAM23, SLC45A3, MAP3K11, DPP9, IGLC7, HEXD, ATRNL1, REEP5, ZDHHC9, MOGAT1, ITGB3, E2F5, P2RX5, PRKAR1B, AP1S1, C1orf54, AGBL2, SPNS2, RBM11, INSIG2, UBR4, PSMB5, GIPC1, CBLL1, ARPC4-TTLL3,
DCTN6, CDC25A, RNF25, SEPTIN11, LIMK1, CHMP4A, GAD1, TSPYL5, UROD, SSTR5, RARS1, CHSY1, MRPL37, PCOLCE, FADS1, NOL11, TMED5, RBM26, PERM1, IARS1, CHPF2, ATAD2, SETMAR, GNL1, NUDT21,
TMEM168, ANAPC15, PARK7, PTPN9, ZBTB18, SAMM50, HMGN1, BBS9, PDXP, S100A2, TRMT11, SEMA4B, ZCCHC9, AHNAK2, TRMT2A, ATP6V1E2, UGT3A1, IKZF3, NUP42, KDM5A, EFEMP2, MYBBP1A, FAM8A1, BUD23, PRICKLE2,
DCBLD1, RILPL2, NIPAL4, ABCC4, PSAP, CEP78, ZNF461, HYOU1, CPSF4, GTF2B, TUT4, DHX29, CTNNBL1, PHOSPHO2, SH3GLB2, TNKS, RPL38, POP7, ZNF691, MEIKIN, FADS3, DACT3, NDUFA8, ETNK1, MTOR,
ZCCHC17, SPTBN4, SLC25A28, CLIC3, PANK1, TDP2, ZNF138, CFAP184, CD44, SLC47A2, COMMD6, FAM171B, IFT172, TTC38, SLC27A2, OCEL1, TGM1, FAXDC2, UTS2B, RAI2, LIN28B, IER5, PPP4R1, TATDN2, OTULINL,
COMMD4, HIGD2B, USP13, SRL, DMPK, PDE11A, RCAN3, CHD6, SH3BGR, ZMYND12, ARHGAP32, HGSNAT, METTL27, PCNX4, IFT88, ENPP6, STAMBPL1, CALR3, RORA, HOXB13, UBC, CGRRF1, EIF2B2, MBOAT7, RPL7A,
KAT7, FREM2, SYNE3, SFXN4, RABL2A, GPC4, FASTKD4, CSMD3, POMGNT1, SELENOW, TRAV34, PGD, ACADSB, POFUT1, EEF1AKMT4, PIWIL3, SOCS5, GON7, PRKD1, ATP11A, ITGB2, SLURP1, GUCA2B, SP100, PDAP1,
SYTL2, DCTN4, TSSK3, TRA2B, SCPEP1, TOB2, EXOSC6, MICU1, VGF, THOC6, YES1, TMX3, FANCM, PSMA7, SEC22B, NPC1, FAM43A, TNFAIP3, LGALS9, HS6ST1, BAALC, FNIP1, MMP2, NAIF1, SKI,
TRBV20-1, HOXA11, STX12, ESAM, ZFYVE27, CHEK1, RBMX, ZNF195, NET1, CETN3, EP400, TNNT2, ZBTB22, MRC2, CSF2, PPP2R5A, DNAJA4, ZNF311, SMIM15, UBE2Q1, NRBP1, SERP1, ORMDL2, PHF11, C2orf42,
MROH8, ACVR1C, CCNT2, ACADM, KCNK12, DSE, SMAD5, PITX3, FAM110B, GJA1, VPS37D, BOC, CBFB, NFS1, HERC3, SLC7A13, ZBED6, UNC93B1, RARB, ZNF622, DDX28, HGS, HSD17B6, GRHL2, MAPKAPK3,
REEP1, MINDY3, SPTB, TOMM6, MZT2B, EDEM1, VANGL2, GALNT6, UTP14A, TRIM7, FAN1, CASR, ST20, WIPF1, RPL24, TNPO2, SELENOO, TRIML2, ZSWIM6, TRAPPC3, DEXI, SMG5, RNF223, HID1, NME7,
MAX, ZNF582, ZNF611, BARHL1, PRMT1, TLN2, UCK2, NUDC, IL17D, JMY, UMAD1, GNAI2, NUMBL, ZHX1, ARHGEF7, ADGRF3, ZBTB8A, IFT20, OPRL1, ZCCHC14, HNRNPH1, PEBP1, LPAR1, YBX3, POR,
NCKAP1L, EMC2, NEURL4, MTHFR, FBXW11, CISD2, MECR, NRDE2, XDH, EGR1, LIPT1, UBXN7, NUDT15, RABGGTB, GIT1, ESYT2, MXD1, GALT, LRP3, GUCY1B1, GIMAP5, ZNF721, MAPK11, RNASE7, CRAT,
PARP1, PINLYP, ATF7-NPFF, USP45, PRIM2, PCYOX1L, KPNA2, BAZ1B, TRAF2, GALNT9, RAB5B, SPAG5, C8G, SLC2A9, MYO18B, SP5, SLC25A13, BRD3OS, SRSF1, RHNO1, MED12, CDKN3, SIRT3, ENSA, BTF3,
THADA, TNFSF13, FNDC5, PPTC7, MARCHF2, CALU, DEF6, GPR87, TRPV2, SNX10, SRBD1, PAX5, TFPI2, DSCR4, MED4, TTC21B, TANGO6, SOCS6, NKX6-3, SP1, SOX3, ZNF788P, SEC22A, TMEM185A, ANK3,
PDCD11, TEAD3, PDK2, CBY3, ZSCAN12, SRSF3, RABAC1, POLR2D, SURF4, MYLIP, BIRC6, SYNGR3, MUL1, HMGN5, DCDC2B, SLC26A3, SUSD6, FLOT2, PSMB1, RINT1, DYNC2I1, KCNK1, SMIM20, CACTIN, CYFIP1,
PBDC1, HIP1R, UBAC2, SATL1, RASA4, CLTA, BANF1, DLST, NDUFA7, ADAM17, ZNF783, AGA, ACY3, SLC38A12, TRMT61B, PPP1R3D, KIAA0319L, UGT1A1, OBSL1, PRH1, ITGA2B, IGFBP6, LRSAM1, YWHAB, AKAP7,
TRDJ2, LIG3, SP140L, CBX7, CD22, SRSF7, ZNF559, DICER1, CYP2B6, MSANTD3, TBC1D5, ARSJ, NPIPB2, RAB3IP, RAD9A, CIMAP1C, GALK2, PTTG1IP, HYDIN, NKAIN4, FAM24B, FLT4, TMEM266, CNTNAP5, DNM3,
TCHP, KIAA0586, TMEM169, LRRK1, CD63, HBP1, QPCTL, ADCK1, ZFYVE26, SPMIP1, JAGN1, MRAS, B3GALT1, PLA2G4E, MYT1, ZNF624, SRGAP2, SRGAP3, HIP1, YBEY, TTF2, TTC27, RD3, POLE2, CD164L2,
SLC2A7, ATRIP, AMIGO3, PSIP1, ZNF346, IL17RE, DNAJB11, TRUB1, CHAMP1, PTPRS, FAM131C, CEP85L, TXNRD2, SOX6, GCM1, KRTAP10-5, HIKESHI, PNO1, TMEM265, CRKL, KCNQ3, NR2F6, ENTPD2, GTF2A1, HACL2,
RPP38, ZSWIM2, OTUD3, APTX, NUCB2, TRIM31, NRTN, SLC24A5, MVD, MRPL57, M6PR, KDM4A, ITSN1, GPR180, PDZK1IP1, ZNF678, SCLT1, FAM177A1, CCP110, COL5A1, PCDH9, PCBD2, CATSPERG, CFL2, SLC25A25,
BEST1, ZNF34, DRC8, MPC1, PDGFB, ANAPC16, PPP1R3F, P2RY8, RBAK-RBAKDN, CTF1, DOCK6, STIMATE, AHDC1, MYO9B, UGT2A3, LYPD6B, NDUFB6, BMP7, APPL2, UBE2J1, BEND5, EEF1G, TENT2, TMEM117, CDC20,
BLNK, LGALS14, MEX3D, FYN, ATP1B4, SIRAL2, GSTZ1, PMEPA1, POLR1D, FAAH2, IGHA2, NOC2L, ZBTB48, SLC26A7, SLC2A4RG, ERP44, CFAP20DC, DCLRE1B, ACSF2, SCAMP3, DPH1, GRK2, ZNF267, WDPCP, PDLIM5,
SEMA4G, MUCL1, EEF1D, ZNF572, LARGE2, ROR1, FBXW2, CCDC121, ATPAF2, EXO1, NFATC2, CERK, DCTPP1, ERCC6, PSD4, GATA3, ZNF350, ZNF430, UBE2A, ELF1, FOXR1, ARMC3, CEP95, DGKD, CHCHD1,
HARS2, DHRS1, TNS1, HCK, GPR156, PRUNE1, ARMC5, TIGD1, TMBIM1, ATP2A1, SMPD2, ABHD16A, OPTN, GYS1, PTPRJ, SPANXN2, WDR86, WASHC2A, ECPAS, TNFRSF10C, APLP1, NEK7, ALG14, MRPL53, IL13,
NBEAL1, PEX26, KCNS2, IFT80, RNF182, ACKR2, DDX23, ERCC8, PROKR1, HRH2, LGR6, CDK16, NBL1, SV2A, ARMC10, TMEM120A, FCHSD2, NDUFB8, TRMT112, LRTOMT, RPL35, ZSWIM7, INTS4, POU3F2, EIF5B,
GATA2, AQP6, NME3, ACYP1, RUMY1, ZCCHC24, PIEZO1, TIMP1, AKR1E2, MTHFS, MAPK1, C1orf35, TBL1XR1, C1QTNF2, SNCG, PCDHGB2, KRTAP19-8, RNF19B, OR6B1, PCDH17, P2RY2, NFE2L1, GAB4, AFMID, CCNK,
ZNF724, C2, GNAI3, ZNF8, PRPF4, TMTC2, WDR12, FARSB, SLC48A1, CAMK2D, MAP7D1, SGPL1, NDST2, B3GAT3, SUCLG2, PNPLA1, TRIM47, NUTF2, HSPE1-MOB4, DDHD1, GPR37, CPB1, R3HCC1, PLEKHA4, PKD1L2,
ZDHHC20, MOV10, ARHGAP33, NCOA3, TRIR, FNIP2, DYNLT4, NAPA, ERAP1, BRI3BP, KDR, IPO5, MTHFD1, TDRD12, HK1, PYGL, PTX4, CFAP96, DXO, CCDC6, NUP153, R3HDM4, KCNN4, C1QTNF6, CEP170B,
LUC7L2, AGPAT3, DBI, UQCC2, ZNF699, SCO2, CPEB2, FBXO16, REV3L, TPMT, RGS1, CDKN2AIP, ERBB3, CARD9, PURG, TRNP1, ESPN, C1orf116, PEX39, SLC60A2, MRPL19, TRAJ13, WDR18, KCNS3, ADAMTS12,
OPN3, DIMT1, RAB5A, CNPY1, PSMD7, DDX20, RADIL, CTCF, FCHO2, LYNX1-SLURP2, CEP89, ARHGAP4, DCAKD, CDC20B, COG4, FEZF2, KIAA1958, IRF6, OR4N5, ZNF395, PABIR3, KDM6B, RPS15, RALB, SEPTIN6,
GAPDHS, DVL1, ZCCHC18, TNFAIP1, MIB2, FBXO22, CCN2, HNRNPA0, MFSD6, SCN8A, ACACB, NCR3LG1, CDH15, NAP1L1, VWA8, TMEM183A, IL5RA, TZMP1, CHST11, TTC7B, ZNHIT6, SUB1, NRARP, DCUN1D2, PRKAR2B,
KBTBD6, RAB36, OR4D11, MAPDA, FECH, TGFBRAP1, CD300A, SCG5, INHBA, VMA21, RASGRF1, DYNC2I2, DDX19B, DMTF1, POU2F2, ALG1, LYPD3, MCEE, ARFGEF2, RNF5, BRF1, ABCC12, ATG13, ASL, AVPI1,
CYP8B1, CEP55, PCDHB1, TMCC3, ZIC1, ASTN1, CFAP97, CLMN, CCM2L, GNA12, CFAP45, MRPL22, NCKAP5L, CANT1, TIGD7, NXT2, TUFT1, B3GALT6, IL10RB, CMPK1, RWDD2B, HOXC10, RTN4RL2, PROSER1, COQ9,
VWA3B, PGAP4, NPR1, ACTN1, SCML4, LRFN1, OR10AD1, SLC61A1, ATAT1, ZBTB21, LARGE1, NADK, OGFOD1, C19orf33, SLC13A4, RAD51C, ACVR1B, DMRT2, RASA1, KRTAP12-3, GATB, TBC1D4, NDUFAF3, TRPC5, SLC2A13,
PTGR2, CRHR1, RNF128, TEKT3, ELMOD1, OXA1L, SULT1A1, DYRK4, CDON, JAM2, TRBJ2-4, PAX9, AGAP3, TAS2R40, ITPK1, RPL11, TCF7L2, MIMS1, RAD21L1, PLAA, KCND3, KLF2, ZBTB1, H3C1, PCNX2,
TAF9, PSMB7, XRCC2, PLCD4, RGS5, SH2D3C, SMC3, RB1, PNRC1, HEG1, GFRA1, CCDC61, MTHFSD, NIPSNAP3A, LYPLA2, C3orf49, DERL2, TNPO1, RC3H1, CIMIP2C, RIPOR2, NDUFB1, ZBTB9, PTTG1, DEPTOR,
SDCBP2, MGME1, GMNN, CLXN, CTNNBIP1, WDR17, DOT1L, ENGASE, SKIC2, SDE2, TMEM167B, SOX7, AUH, CELA3B, SERPIND1, PHF20, TRAJ16, DIAPH3, GRM1, S100P, KLHL36, SESTD1, FHL3, TRGV11, ZNFX1,
ABHD10, MT-CO1, PTPRQ, SYNGR4, HMGA1, ATXN10, IFIT5, NBPF11, EEF1AKMT1, ICE2, STAT1, BAP18, REV1, HOPX, RDH11, HEY2, TECR, TMEM50A, SULT1C4, KIFC2, ERG28, TCTN1, ZNF277, RELT, DNAJC30,
HAPSTR1, PDCD7, TRAK2, ZBTB5, EIF3D, TTI2, SPRR1B, CDHR2, RLN2, SOS2, NUDCD1, FRMD4A, LSM10, PGM3, KANSL2, TTLL1, PSMA1, FLACC1, SLC25A14, ZNF781, GSAP, ZNF429, GATC, RNF112, ZNF761,
TMPRSS13, BIN1, DNAI3, TBC1D28, CDKN2A, RASSF1, RAB40B, BICDL1, DTYMK, TMEM129, SPG7, SMS, SLCO2A1, ZNF620, TTC34, CTTNBP2NL, NCSTN, PIGQ, GCFC2, MMAB, LUZP6, KLHL33, INHA, SNX30, GLO1,
ARFGAP3, NPM1, TRAPPC2L, MEX3C, HMGN3, BAZ2B, NF2, C14orf132, IL1RAPL2, DBN1, PRR5, SPATA17, HLA-DRA, NDUFA10, CHML, CC2D1A, CLSTN2, TTLL11, SLC25A43, CCNF, LBX1, H2AC20, GTPBP4, KMT2D, PLAGL1,
RPP30, VPS4B, LXN, ATP2C2, PRPF40B, MAN2C1, TRIM59, NUDCD2, COPG1, SGPP2, LARP4B, TEPSIN, HGH1, UTP4, RRAGC, HOXB6, MILR1, PPP1R18, PAQR7, SLC22A12, PATL2, ZNF211, NEMP1, FAM219A, RNF44,
EVPL, CARHSP1, PHOSPHO1, SGK3, BTBD9, HAGHL, VPS33B, SNRPB2, ZNF460, NPAS3, CYP1B1, COL27A1, NRIP1, TFAP4, TNFRSF19, STOX1, VPS51, KPNA7, ARHGAP45, CCDC126, GRAMD1C, CENPK, WDR41, GTPBP3, CTSL,
RAD54L2, OVOL1, KLK1, EIF4E2, SCAPER, GLT8D1, KLK10, RAC1, ISCU, NCAPH, DUSP22, CFAP251, TP53BP2, FRMD5, STXBP2, POLR3B, ERLN, TUBB3, HSH2D, TMEM38A, FREY1, ATP5PB, TRAV14DV4, CAB39L, ILDR2,
LRRC15, RCOR2, SLC38A1, PPP1R11, SH3PXD2A, ERFL, MPP3, LGALS8, ZNF584, C11orf24, AIFM3, SLC2A10, NUDCD3, SMARCA5, DRG2, LAMA3, TOR2A, ZFP90, RASGRP2, CSNK2A2, UAP1, DNAAF11, EMX1, DNAAF10, TMEM63C,
TIMM10B, CREBL2, BCAP29, KPTN, CYB561D2, GRIP1, KHSRP, C9orf78, RUNDC3A, C8B, C22orf39, PTCH1, TSGA10, IL15, FGFR1, OR2K2, LGI4, GRSF1, SLC39A11, NDUFAF1, RAB11FIP5, C17orf75, PCYT2, TULP3, TEX51,
TMSB4X, USP12, ZNF500, PDSS1, FNBP1, SRPRB, MRPL35, RGS10, TRAPPC3L, TBC1D15, EVX1, ZNF41, CDC5L, CD19, NREP, C6orf62, OR1Q1, LIMS1, PHF20L1, SLC24A4, WDR62, RPS17, DUSP12, LLGL1, TRABD,
RBBP9, RMI2, RHOT1, NDUFAF5, ABL2, RCOR1, OXNAD1, ITGA10, KATNIP, MICOS13, EXOC7, TRIOBP, OLFM2, NUSAP1, NMNAT2, TCF4, MLANA, PUS7, TBC1D10A, FBXL5, EIF2S2, PPIA, PRKAA1, USP34, STRIP2,
EXD2, TMCO2, IL40, PCYOX1, CCDC78, CLTCL1, STX18, LTBR, ING5, MAPK6, CLCN6, FERD3L, GPR137, RNMT, FAM222B, SLC14A1, PEX16, SF3B5, CYP2R1, ALDH3B1, KRTAP5-7, GRIA3, VPS13D, TSEN2, PRKDC,
LRP1B, HACD4, SLCO4C1, VPS37C, SLC14A2, NBN, EIF4G1, ACSM2B, TRAPPC2, TMIE, IRF2, SPACA9, AGXT, IFT56, LRIF1, ITPRIP, RPS6KA3, UBE2G1, MMADHC, COX5A, DUSP23, RFT1, GGA1, NPPB, PAFAH1B3,
ASB5, ITGA7, TMEM231, PLA2G2F, ZNF519, LSP1, USP17L18, MEST, OSER1, PFKFB1, TGFB1, TMEM184B, PCID2, ASB6, NCKAP5, MN1, MICAL3, PEF1, PXMP4, PMF1, MYO1A, ZNF398, CDK19, HACD1, CRTAP,
NPEPPS, PLXNB3, MRPS10, FUOM, CD52, STUB1, IRAK1BP1, LILRB1, KIAA0513, CDC37L1, EHMT1, AAMDC, ACIN1, ELMOD2, FKBP14, SLC13A1, ZNF28, SERTAD4, CTSV, UBE2T, LRRC26, DZIP1, STXBP1, TRUB2, UBALD2,
KCMF1, KRTAP10-6, TLK1, ZBTB40, NDUFS2, NUDT6, COA6, FOSL2, FRK, INPP1, RFC4, UQCRQ, RPS8, LIPE, IFT27, ST6GALNAC2, CHCHD10, SHISA9, LENG8, CDCA5, TRIP4, PMVK, COMMD2, F12, RPS4Y1,
PRDX4, AP4M1, NAA20, HMBS, PON2, TEFM, DTX2, MADD, TC2N, HS2ST1, EIF2D, HCAR3, POLR2G, HMOX2, NFKBIZ, PTCD1, SUSD2, RPRD2, MIOX, HSPG2, MAB21L4, EAF1, HEY1, DUSP19, WDR53,
EED, PARP9, ABRAXAS2, TRBJ2-3, TMEM107, RHCG, GDPGP1, COL8A2, P4HA1, CENPF, DPM3, MLLT11, LSM3, RPL37, N4BP2L2, MRPL55, ING4, TRIM29, PLEKHS1, CDC42, ZNF354C, RPRM, TCTN3, HOXB3, AMPD3,
AKAP5, POLR3G, LRRC28, SLC44A3, RABL2B, CDC50B, MCF2L, TMEM234, SREBF1, ZSWIM3, ZBTB12, WTAP, SPCS2, CENPO, ZNF239, WDSUB1, THBS1, TSTD1, RRAGB, RFX4, KMT2C, OVCA2, PELI3, SYT10, NOA1,
RHOBTB2, FBH1, TBC1D7, ADAP2, PGAM5, PACSIN1, FXYD3, PPID, ARSG, RAB11FIP4, ATP6V0C, UTP3, TRPM3, COL18A1, CBLIF, TINAGL1, PLRG1, BRCC3, ODAD1, LRRC69, KCTD9, PHLDA1, GPATCH2, SEC13, TASOR,
SLC22A4, UNC79, ZNF133, RPL22, LSM8, RECQL, RNF121, TSPAN14, BOD1, F7, CPT2, TAF15, TRIM3, MRPL47, SETDB2, CR2, VPS13A, FOXN2, ZNF497, RNF123, NFYA, STIL, SMPD3, PRCC, MTHFD2,
P2RX1, CFAP58, HUNK, HPCAL1, HAP1, ALS2, KCNB1, DENR, SYF2, ZDHHC12, ETFBKMT, ACCS, SH3PXD2B, CCDC14, TRIM25, AZIN1, FANCC, BRD7, WDR4, MIGA1, ANXA4, TUBB4B, POLR3D, FBXO25, VAT1,
MED8, TMEM17, FSIP2, PRDM7, RBMXL1, ZBTB33, AXL, TRMT61A, ATXN7L2, LRFN2, TINF2, EVA1B, BIN3, SPATA13, KCTD21, MRPS33, CCDC106, NSUN5, GORASP2, PTPN21, CA8, STX16, EMC8, CHD8, CCDC90B,
TRMT2B, KLLN, YBX1, STARD3NL, HROB, ATP8B4, C6orf52, HMBOX1, TELO2, NEU3, SNX9, GOT2, TEX9, DERA, SEC11A, STT3A, CABLES2, CTNNA1, COMTD1, GMFB, KLHL28, ASIC3, ALPP, POLDIP3, SYCE2,
BIRC5, LIPG, AHSA2P, TMEM53, MKNK1, SSUH2, CALM1, CMYA5, CSPP1, LAMP2, KCNK2, NUP35, TMEM239, FRMD6, TDRD5, VCPIP1, ARHGAP44, KCTD5, ZNF19, CLCN3, SLC17A9, WBP4, DUSP16, DLL3, ITGB1BP1,
XPC, EPS8L1, FANK1, PRR29, CELSR1, PODXL, RHBDD3, NSG2, ZNF703, IGLV1-47, NDUFB3, COG2, UQCC1, ARMCX6, TSR2, TSPOAP1, PTPRK, SMG6, PLCH1, APRT, ZNF675, EIF3E, ABCA8, RFWD3, AAR2,
PDE9A, ADRM1, HSPA6, GALC, TMEM54, DIO1, ELF2, ZNF628, RTKN2, NAT16, RCN2, ARHGDIG, CCDC138, SLC19A3, SLC3A2, CCDC71, FAM131A, EIF4A3, C10orf90, EPN2, ARPC2, KIF3B, RIPK3, NOXA1, ISY1,
ATG16L2, NUP98, LTB4R, CDH24, ADAMTSL1, MTMR1, NAV3, RIT1, C19orf47, ARHGEF10L, DOCK11, SERTAD1, NCOA5, KNL1, KNSTRN, RBBP8, ANKRD13D, PPP2R3A, TENM1, ZNF536, WWC1, KMT5C, C8orf33, SVOPL, DECR2,
EXPH5, REX1BD, BCAS2, TRAV25, TMPRSS3, XRRA1, CCDC192, TMEM60, DMAC2, HSPB2-C11orf52, ASPHD1, AMER1, TTC23L, ADA, VMAC, TCAF2C, HINFP, TIPE2, CA14, GAPT, PPP2R5B, SKA3, CS, FNBP4, PEX19,
DYDC1, UBE3C, SGK1, MZF1, HFE, IQCB1, PTPRU, ITPKC, PDPK1, PALM, GPATCH8, GSS, SIAH1, NEK2, SMYD2, PCDHGC4, PRLHR, RHOD, RIN3, MRTFB, RFX7, DGKE, GOLIM4, RAB3C, LRR1,
KRTAP20-4, ANKRD26, BBS7, MASP2, DCDC2, ATP6V1G1, MOSPD3, NBPF15, ISOC2, TCEA2, DLGAP4, DLC1, CCDC59, ALDH1A2, COPZ2, MAPK8IP3, TPCN2, CYP4B1, GLS, ZNF610, NUDT22, HAS1, GDPD5, B3GALNT2, DENND4B,
BPIFB6, POGLUT1, CLIP1, RPS25, FASN, DAP, KYNU, RHCE, PARP4, HBM, BLOC1S5-TXNDC5, SNUPN, COPS7B, PHETA1, NUDT16, ABCD1, RNFT2, OSBPL6, NME9, TNNC2, TWNK, ELANE, WDR20, CYP11B1, CFAP418,
RTP3, RAB30, RNASET2, RPA3, NT5DC3, NKD1, UBA6, TESMIN, RPL31, DYNLT1, SCN4A, ODR4, USP43, PXYLP1, LYN, DDX10, RAB8A, PLCD1, UBXN11, GCLC, ROMO1, WDR70, DEPDC4, MCMBP, PLD2,
KRT10-AS1, HLTF, RTEL1, IMPG1, PLS1, TXNL1, MIR1915HG, ACVR1, PLEKHB1, DOK4, AKR1D1, RAB22A, BICRAL, PTK2, DPYD, ARID3C, TRMT6, CA5B, ADAM9, TMED8, CAT, WTIP, KXD1, MCM6, CIAO3,
ADGRB3, NECTIN1, SYCP2, KRR1, CPSF6, PHLDB1, PHF14, DDX3Y, RABGEF1, LETMD1, NAPEPLD, CLYBL, DLG5, CAD, EIF2AK3, RBP4, CTNND1, ZSCAN9, ADORA2A, C12orf43, NMNAT1, SYAP1, AKR1B1, CXCL14, TBC1D14,
C5AR2, SNORC, NADSYN1, REXO1, CCDC18, HAX1, PPP4R3A, VRTN, SKA2, SCAMP1, ARL5A, RAPGEF6, MARCHF4, SMAGP, C1GALT1C1, RPS9, TXNIP, CCNB3, TPRKB, EIF3I, ADPRM, SLU7, TTC39B, SLC33A2, ELOVL6,
ECI2, PUS10, TLK2, CEP126, DENND6A, JMJD4, TMEM39B, RECQL4, SWSAP1, MME, PSME3, EVL, ASPSCR1, USO1, HARS1, UBXN4, ABHD14A, ABCD4, MAP4K4, FOXP3, ZMIZ1, ZFPM1, NFKBIA, PEDS1, SMARCAD1,
H4C1, MYPN, ZNF785, FAM117B, DLX3, MAPKBP1, MBD5, PCNT, BATF, FUT8, HAUS3, MYBPC2, IRF2BP2, YKT6, PPP4R3B, MUC13, SLC71A1, NRP1, TUBA1B, PRPF19, ZDHHC18, HOMER3, CDC50A, BRCA1, PDE3B,
ZYG11A, VSIG1, SPRY1, EPHX4, DLL4, WBP1, XRCC4, B3GLCT, SOX13, DDX5, CLK2, BAHCC1, ANKRD34A, SULT4A1, FOXD1, HINT2, LDAH, CRYBG1, TSPAN16, EPHA5, LANCL2, CALCOCO1, CCSER1, CETN2, HAUS8,
FAH, ZFP62, LMBR1, KRTAP10-2, LTBP4, MMEL1, PGP, ZNF736, NT5C3A, AKR7A2, BTK, SERPINE1, WWTR1, DCTN2, IAH1, LRRC8B, ABTB2, MALL, KIFBP, FRMD8, AMIGO2, WFDC2, ZNRF1, RAI1, ADAM22,
AEN, SIN3A, THRB, RCVRN, VRK2, UBE4A, AARSD1, EPHA1, ARPC5L, ADGRD1, AKAP8L, GPR39, FZR1, ANXA9, KDM1B, LSM14B, SLC10A7, GPR161, FASTKD1, LRP1, ZSWIM8, BMP2, MARCHF3, RMC1, LHX4,
SNX16, GALNT12, DNAAF5, FBXL19, ZNF791, SLC25A20, IL18, NIPSNAP2, LMF2, GUSB, ARHGEF18, TIMELESS, ADRA2C, SLFN5, ESPL1, NOCT, ACOX1, MAGOHB, TFRC, NUP85, RPGR, WNT2B, AMZ1, EVI5, SLC1A1,
MEGF8, ASB7, CD14, HMCN1, CDCA7L, PRKCE, SLC35E2B, KIF5A, ATP1B3, JMJD8, FSAF1, KCTD14, LTN1, RFX3, FGFR1OP2, TRAC, KIAA0232, NAA38, GGA3, TAF9B, MYL6B, STARD3, PPFIBP2, FZD1, NDUFV2,
CHD3, GPS2, ZNF488, CCDC159, TRAJ4, POMK, NUP93, TMEM237, SBNO2, PLAC8, PLEKHG4, METTL25B
